Gene set: Abnormality of dental enamel
Species: Homo sapiens
Database: Enrichr library DisGeNET
Set type: genes associated with a disease
Resource: https://www.disgenet.org

Genes (45):
PEX1, TP63, PLK4, ATR, FGF3, LONP1, PEX6, CUL7, KRT14, CEP152, PIK3R1, PCNT, KRT5, LIFR, DSP, SEC24D, RBBP8, FERMT1, GTF2I, LIMK1, TRAIP, CENPE, SLC29A3, OBSL1, CLIP2,
PTDSS1, TBL2, SLC4A4, HRAS, PORCN, ELN, ATRIP, TBCE, GTF2IRD1, RUNX2, PHEX, P4HB, GJA1, CCDC8, CPAP, COL7A1, BAZ1B, MFN2, RFC2, PLEC
